# MP:0008212 absent mature B cells

Organism: Mus musculus
Source: Enrichr library MGI Mammalian Phenotype 2017
Set type: genes associated with a phenotype

Genes (11):
Igh-J Pax5 Spi1 Rag1 Prkdc Cd79a Xrcc6 Cd22 Ebf1 Btk Ighm
